thyroid gland left lobe colloid-filled follicles
Mus musculus, Alliance of Genome Resources curated wild-type expression

Identifier: EMAPA:19307
Parent terms: is a thyroid gland follicle; part of thyroid gland left lobe
Aspect: anatomical structure

Genes expressed here (1):
- Tg (thyroglobulin): (TS26, immunohistochemistry) PMID:12815622
